Supt5h (suppressor of Ty 5, DSIF elongation factor subunit)
Mus musculus, RegNetwork

Targets (50):
Elp2 Ctdp1 Polr2j Polr2l Ppp2r2d Ercc3 Ercc6 Ercc2 Pex2 Polr2g Ccnt1 Eloa Prpf8 Elp1 Cdk7 Polr2b Eloc Polr2i Ccnh Leo1 Elp3 Polr2k Ncbp1 Ctr9 Prmt5
Mnat1 Supt4a Polr2f Nelfb Polr2d Paf1 Ncbp2 Rngtt Tcea1 Elob Ell Skic8 Polr2h Rnmt Gtf2f2 Supt6 Nufip1 Gtf2h3 Gtf2h4 Nelfe Gtf2f1 Rtf1 Polr2e Pin1 Ccnl1
